microRNA set: NONHSAG004411
Species: Homo sapiens
Database: miEAA, NPInter mature

microRNAs (4):
hsa-miR-149-3p hsa-miR-452-3p hsa-miR-485-3p hsa-miR-6884-5p
